Jtb
Mus musculus, miEAA, miRTarBase mature

microRNAs (3):
- mmu-miR-301b-3p
- mmu-miR-19b-3p
- mmu-miR-136-5p
